# ARGFX (arginine-fifty homeobox)

Organism: Homo sapiens
Source: ChEA3 tissue library, lung
Content: genes co-expressed with the factor in samples of this tissue

Co-expressed genes (300):
ARGFXP1, ZNF781, MARCKSL1P2, H4C1, H3P4, WDR31, FKRP, SHF, OR51E2, PTCH2, AC098614.2, S1PR3, ZFR2, GTF2IRD2, H4C9, H2BC3, TTI2, H4C2, AZU1, SIAE, ATP5PD, H4C11, PCDHGB8P, ZNF638, RTCA,
H3C12, H2AC12, KY, OSBPL10, AC002314.4, DBP, ZNF90P3, ISCA1, AMT, TUBD1, NPHP1, PLCD4, GNPTAB, SEC22A, E2F3P2, LGR6, CTC1, TSPAN10, DACT3, ZNF277, H3C13, H2AC7, TCF7L1, H4C13, C5orf63,
U91328.2, ZNF3, DDX25, KIAA0586, XYLT2, ANKRD30B, TMEM120B, MAPK12, ST8SIA1, VENTX, MAPK9, H3C15, H3C14, NPAP1P3, HLCS, ZNF500, YEATS2, CTD-2369P2.10, VPS50, KCNMB4, POMZP3, PLEKHJ1, HES7, CDC5L, DAGLB,
AP000721.4, DDX19A, DPP9, NGRN, CCL16, H2AC4, KLHL2, GRAMD4P5, AC111200.2, PRMT7, GPR137C, MIGA1, SPAG7, UAP1L1, BRIX1, ZNF835, ACSF2, H2BC2P, H2BC11, BLTP3A, NEK4, H4C6, H4C14, AKIP1, DAND5,
ZNF623, DEF8, LASP1NB, MROH8, CCDC24, EPHA3, H2BC10, MICA, H3C3, ZGLP1, ADGRD2, CHAF1B, ZSCAN5A, RP11-358N4.3, NDRG3, INTS10, H2BC27P, GTF3C5, TOR3A, H2AC15, TMEM107, SERAC1, TMEM130, VTI1A, GPR4,
MTMR9LP, PGPEP1, SUMO2P17, ZAR1L, RP11-229P13.2, SLC28A2, SPIB, REXO1L11P, EBLN1, NUGGC, SLC1A6, ANKRD13D, ICA1L, H4C4, RP11-285M22.2, H2BC17, MRPS17P1, SATB2, OR2T2, NDUFS7, RP11-570L14.1, RP13-198D9.4, H2AC8, RP11-231P20.6, FAM197Y4,
ZSWIM1, CICP9, ATG16L2, H2AC16, H4C15, GOLGA2P9, DNAL1, ERVW-2, TSPY6P, H2BC20P, OAZ3, ODAPH, SCAND3, ANKRD62, RP11-354K4.1, EFCAB12, TEDDM1, HINT3, BLCAP, SGO1, SKP2, SPATA32, SAPCD2P2, C3orf70, SLC25A1P3,
TAF1D, PRKACG, AL354828.1, SLC24A4, BOLA2P2, LCE1C, RIMBP3, KIN, NOX5, OPRK1, C20orf144, H2BP2, H3C11, OR4F16, OR4F29, OR9Q2, H4C5, H3C1, CELF4, REXO1L9P, PRELID1P2, GREB1, RP11-473P24.2, OR2M3, CDY19P,
KATNBL1P4, D2HGDH, AC090283.3, LNX2, RPL7L1, BAG4, TMEM248P1, ILKAP, LCE3E, ZNF624, SYAP1, MTCYBP24, CICP1, FGF18, ADAMTSL5, TSPY17P, AC009947.5, ZNF284, AC011225.1, H3C7, CTD-2351A8.1, H2BC5, HMOX2, RP11-5P18.11, AP5M1,
BPNT1, H4C12, SGSM2, CTD-2335L22.6, KPLCE, MATCAP2, RIMBP3B, RP11-419N10.6, CPT2, OR7D2, H2AC21, RP11-497H16.5, KRTAP10-2, E2F4P1, NDUFB1, AC016696.1, WNK4, PSPN, LORICRIN, RP11-67H24.1, PRKAG1, MAP1LC3B, DUX4L29, CPEB1, RP11-345J4.3,
RP11-572H4.1, ZNF408, PLA2G4D, RP11-153F5.3, OR2E1P, CABYRP1, AC018865.5, FAM76A, RBPMS2P1, EHMT1, GGA1, RP1-62D2.4, H4C8, RP11-72M10.7, ZNF556, RP11-566K19.12, RPS3AP46, RHNO1, ZNF66, MS4A2, MTHFD2P1, BRF1, MTND4P1, FMR1, AC003002.6,
ATP7A, SPRR2G, CAPZA3, OR6C7P, IQCJ-SCHIP1, OR5D2P, ELOA3BP, DUSP21, GCM1, DNAI4, GPR35, RP11-268P4.2, TRIM64EP, USE1, RP11-408E1.1, ENO1P2, SCUBE1, RP11-629P16.1, RP11-451F14.1, BRAT1, GPATCH2, AQP7P2, CELF5, IL1RAPL1, MORF4L1P7
